Organism: Homo sapiens
Source: DisGeNET, all sources
Class: Neoplastic Process

Score below 0.1, mostly text-mined (20):
BCL6, FANCB, MYC, CCND1, BCL2, CD79B, CEBPA, CHEK1, EIF4EBP1, IGH, IRF4, PAX5, PODXL, WEE1, PER2, PIM2, SMUG1, CD274, RTEL1, AICDA

Disease: Mature B-Cell Non-Hodgkin Lymphoma
UMLS: C1334634
